# 17344918-SuppTable1

Organism: Homo sapiens
Source: Harmonizome dataset GeneSigDB Published Gene Signatures
Set type: PubMedID
Association: gene-PubMedID associations by PubMedID of publication reporting gene signature
Measurement: association by data aggregation

Genes (140):
- KCNT2 (potassium sodium-activated channel subfamily T member 2)
- DKK1 (dickkopf Wnt signaling pathway inhibitor 1)
- SCHIP1 (schwannomin interacting protein 1)
- CCN4 (cellular communication network factor 4)
- VEPH1 (ventricular zone expressed PH domain containing 1)
- CLDN11 (claudin 11)
- CNKSR3 (CNKSR family member 3)
- USP53 (ubiquitin specific peptidase 53)
- SERPINE1 (serpin family E member 1)
- TMEM119 (transmembrane protein 119)
- SETBP1 (SET binding protein 1)
- DMD (dystrophin)
- MME (membrane metalloendopeptidase)
- SCG2 (secretogranin II)
- COL13A1 (collagen type XIII alpha 1 chain)
- CD200 (CD200 molecule)
- PTGIS (prostaglandin I2 synthase)
- DNAJA2 (DnaJ heat shock protein family (Hsp40) member A2)
- ATXN1 (ataxin 1)
- NALF1 (NALCN channel auxiliary factor 1)
- PLCL1 (phospholipase C like 1 (inactive))
- CLCN4 (Cl-/H+ antiporter 4)
- XYLT1 (xylosyltransferase 1)
- EYA2 (EYA transcriptional coactivator and phosphatase 2)
- TFPI (tissue factor pathway inhibitor)
- NRXN3 (neurexin 3)
- HGD (homogentisate 1,2-dioxygenase)
- COL11A1 (collagen type XI alpha 1 chain)
- MAF (MAF bZIP transcription factor)
- TLR4 (toll like receptor 4)
- MAMDC2 (MAM domain containing 2)
- MPPED1 (metallophosphoesterase domain containing 1)
- LAMA2 (laminin subunit alpha 2)
- CDKN2A (cyclin dependent kinase inhibitor 2A)
- SPATA1 (spermatogenesis associated 1)
- INKA2 (inka box actin regulator 2)
- PDE10A (phosphodiesterase 10A)
- RGS7BP (regulator of G protein signaling 7 binding protein)
- CEBPD (CCAAT enhancer binding protein delta)
- SULF2 (sulfatase 2)
- ITIH4 (inter-alpha-trypsin inhibitor heavy chain 4)
- ACAN (aggrecan)
- MEOX2 (mesenchyme homeobox 2)
- LAPTM5 (lysosomal protein transmembrane 5)
- SLC1A3 (solute carrier family 1 member 3)
- PAGR1 (PAXIP1 associated glutamate rich protein 1)
- CH25H (cholesterol 25-hydroxylase)
- NLRP1 (NLR family pyrin domain containing 1)
- OLFML3 (olfactomedin like 3)
- GCKR (glucokinase regulator)
- GLRX (glutaredoxin)
- PSPH (phosphoserine phosphatase)
- FOS (Fos proto-oncogene, AP-1 transcription factor subunit)
- ADAMTS12 (ADAM metallopeptidase with thrombospondin type 1 motif 12)
- CXCL12 (C-X-C motif chemokine ligand 12)
- FBXO6 (F-box protein 6)
- ADAM23 (ADAM metallopeptidase domain 23)
- GYG2 (glycogenin 2)
- DPP4 (dipeptidyl peptidase 4)
- IMPA2 (inositol monophosphatase 2)
- LINC00619 (long independently transcribed non-coding RNA 619)
- POTEKP (POTE ankyrin domain family member K, pseudogene)
- IGF1 (insulin like growth factor 1)
- SERPINB2 (serpin family B member 2)
- PENK (proenkephalin)
- ZFP36L2 (ZFP36 like 2 zinc finger CCCH-type)
- FBLN1 (fibulin 1)
- KIF21A (kinesin family member 21A)
- RHOJ (ras homolog family member J)
- NLGN4X (neuroligin 4 X-linked)
- MYO1D (myosin ID)
- PDGFRL (platelet derived growth factor receptor like)
- AREG (amphiregulin)
- MYCT1 (MYC target 1)
- ITGA2 (integrin subunit alpha 2)
- FZD1 (frizzled class receptor 1)
- ABCA6 (ATP binding cassette subfamily A member 6)
- CDK8 (cyclin dependent kinase 8)
- SAMSN1 (SAM domain, SH3 domain and nuclear localization signals 1)
- PTGR3 (prostaglandin reductase 3)
- TNFRSF19 (TNF receptor superfamily member 19)
- EZR (ezrin)
- SLC22A23 (solute carrier family 22 member 23)
- COLEC12 (collectin subfamily member 12)
- HS3ST3B1 (heparan sulfate-glucosamine 3-sulfotransferase 3B1)
- INSIG1 (insulin induced gene 1)
- RBP4 (retinol binding protein 4)
- PRKRIP1 (PRKR interacting protein 1)
- LRRK1 (leucine rich repeat kinase 1)
- TGFBR1 (transforming growth factor beta receptor 1)
- BARD1 (BRCA1 associated RING domain 1)
- FAM167A (family with sequence similarity 167 member A)
- HOXA10 (homeobox A10)
- NEK2 (NIMA related kinase 2)
- ANGPTL4 (angiopoietin like 4)
- ITGA3 (integrin subunit alpha 3)
- LMO2 (LIM domain only 2)
- IL1B (interleukin 1 beta)
- SLC24A3 (solute carrier family 24 member 3)
- DPPA3 (developmental pluripotency associated 3)
- EXOC6B (exocyst complex component 6B)
- LIN7A (lin-7 cell polarity scaffold A)
- BLVRA (biliverdin reductase A)
- MIR147B (microRNA 147b)
- TENT5B (terminal nucleotidyltransferase 5B)
- AADAC (arylacetamide deacetylase)
- TNFSF4 (TNF superfamily member 4)
- NPR3 (natriuretic peptide receptor 3)
- KCTD1 (potassium channel tetramerization domain containing 1)
- LRIG3 (leucine rich repeats and immunoglobulin like domains 3)
- RGS4 (regulator of G protein signaling 4)
- CADPS2 (calcium dependent secretion activator 2)
- RNF145 (ring finger protein 145)
- ANKRD1 (ankyrin repeat domain 1)
- TRAV8-3 (T cell receptor alpha variable 8-3)
- GAS1 (growth arrest specific 1)
- CSGALNACT1 (chondroitin sulfate N-acetylgalactosaminyltransferase 1)
- C2CD4A (C2 calcium dependent domain containing 4A)
- MARCHF4 (membrane associated ring-CH-type finger 4)
- RBMS3-AS3 (RBMS3 antisense RNA 3)
- LPAR1 (lysophosphatidic acid receptor 1)
- FAM43A (family with sequence similarity 43 member A)
- IL17D (interleukin 17D)
- GATA6 (GATA binding protein 6)
- SLC25A23 (solute carrier family 25 member 23)
- PTPRR (protein tyrosine phosphatase receptor type R)
- IGFBP7 (insulin like growth factor binding protein 7)
- CREM (cAMP responsive element modulator)
- CDCA5 (cell division cycle associated 5)
- GDF15 (growth differentiation factor 15)
- RPL39L (ribosomal protein L39 like)
- EIF4EBP1 (eukaryotic translation initiation factor 4E binding protein 1)
- PLAT (plasminogen activator, tissue type)
- ALDH7A1 (aldehyde dehydrogenase 7 family member A1)
- SLC7A5 (solute carrier family 7 member 5)
- MAFF (MAF bZIP transcription factor F)
- SELENBP1 (selenium binding protein 1)
- TCEA3 (transcription elongation factor A3)
- SEPTIN9 (septin 9)
- SNX25 (sorting nexin 25)

Study: PMID:17344918
Link: http://genesigdb.org/genesigdb/signaturedetail.jsp?signatureId=17344918-SuppTable1
